OVCA 429
Homo sapiens, Harmonizome dataset Klijn et al., Nat. Biotechnol., 2015 Cell Line Gene Expression Profiles

Human epithelial ovarian cancer cell line. (BRENDA Tissue and Enzyme Source Ontology, BTO_0002564)

Set type: cell line
Association: gene-cell line associations by differential expression of gene across cell lines
Measurement: gene expression by RNA-seq

High expression (397):
OSR2, MB21D2, TRAPPC3, DDX47, DNAAF19, RMP64, KPNA6, ZFYVE9, ATG3, PLCXD2, LRRC41, STK3, PHLDB2, MRPS15, NAA50, CERS5, PDLIM2, PEF1, NMT1, FLJ23867, OXTR, MRPL37, PGM1, MID1, MAP7D1,
SORBS3, LIMA1, CDH4, ALCAM, PSMB2, QTRT2, ZMAT2, LOC654841, MFF, GTPBP8, MRPL33, LOC654342, IFIT5, REXO2, PLK2, FZD2, LSM10, FAAHP1, DIAPH3, AFAP1L1, DUBR, ACAD9, PFDN1, TENT5B, SSC4D,
KIRREL3, SRP68, PRKAG2, C1QTNF6, BCYRN1, PDCD10, DGKA, COL4A4, CIMIP2A, LRRC42, MFN1, PSMD2, LOC100128130, MYCBP, GJA9-MYCBP, LOC100294362, OSBPL9, DHCR24, RNF213, ZNF853, FAF1, ANKRD13A, UGCG, TUBA1C, KPNA2,
NAT1, PRDX6, KCTD14, MRPL47, CAND2, SEC22A, ATP6V1A, SLC35A5, DMAP1, CAV1, SLC44A2, EIF4E2, HAT1, ZNF639, SMIM12, PPP2R3A, GPRC5A, UMPS, ANXA2, DNAJC13, EIF4G1, ADPRS, ZNF148, MIR4263, MYO1B,
ARHGAP29, SUCO, MED8, CAST, EME1, MRPL27, LRRC59, LOC100129034, TSLIG1, EBNA1BP2, MOB3B, ADGRB2, ITGB1BP1, AP2S1, DDAH1, TK1, TFG, CAV2, GYG2, MYNN, RTKN2, USP13, PNPO, TGM2, EIF3I,
TSPAN17, TMEM40, PTP4A2, FOSB, MARK4, AP2M1, ETNK2, TTC4, ABCF3, SNRNP40, PLK3, ARL4C, DOCK7, ALDH1A3, RAB43, LOC100130987, ELOVL1, FBXO2, HECTD3, ZMYM4, ACKR2, XYLT2, ACSF2, NDUFAF8, ATXN10,
GPN1, R3HCC1, KCND1, MROH7-TTC4, SKA2, DRC12, TCF7L1, ITGB8, FN3KRP, KDM4A-AS1, NANS, MAST2, GBP3, ATPAF1, ANXA3, CCN1, ECHDC2, SPC24, FHL2, AMOTL2, SEPTIN8, NEK7, MUC4, CHCHD6, KRT7,
THBS1, BAIAP2, LOC100129550, OBSL1, ATP10D, SARNP, COMMD7, NPEPPS, PLEKHM1, RAD54L, MGARP, ADAM15, ZNF362, RNF11, RAB5B, IFIT2, SH2D4A, DPYD, TES, CD274, ALYREF, PSMD1, ZCCHC17, RND3, NDUFA12,
UBTD1, TRIM17, CHMP6, IL17RD, LOC100507424, PRPSAP1, ACTL6A, RHOC, LPP-AS2, RIPOR1, IGFBP3, MKRN2OS, RND2, DPY30, SAP30BP, ACP7, FAM111A, SPOCK2, HMCES, STPG4, ST7-AS1, RNF144B, IFT25, SCD5, NDUFC2-KCTD14,
TMEM160, VPS29, LACTB, TACO1, CASKIN2, AXL, ABHD10, ISY1-RAB43, PRXL2C, ANAPC15, TMEM39B, NEK6, PIK3CA, ANPEP, CLIP4, KIF9-AS1, LIPA, THAP4, GTF2F2, EPS15, ATP5PD, RAB42, DCAKD, TMEM25, CTPS2,
ARL6IP4, TEX2, ZNF282, PDGFB, FJX1, TMEM139, GPS1, TMEM54, IL17D, MOCS2, GRIP1, SLC26A2, LOC400590, ISY1, GFM2, ARHGAP10, SNX2, EXO5, GATA3, F3, LILRB3, CDCA2, TANC2, GPD2, GNG10,
CRABP2, SBF2-AS1, RARG, MRPS9, SNX24, BOK, MBOAT7, GNG12, TJP2, RUVBL1, HMOX2, MRPS7, FDFT1, JPT1, SOX7, RPN1, NDUFS5, DNPEP, POLR3B, NUDT15, SOCS5, NLN, COPS7B, UBE2Z, RAVER2,
PPP1R7, NUDT18, TMEM234, TTC7A, PARP12, ACP6, UNC13D, LOC646021, ZDHHC12, HACD2, DHRS1, FLNC, RNF26, HIBCH, ZMAT3, OSCP1, SPAG16, ACO1, FH, H3-3B, GNAQ, RAB7A, SECTM1, ATP8B1, GAREM2,
SLC2A12, PALS1, VCF1, SLC61A1, DMTN, PRR11, SYTL2, CBX1, CDC42EP3, UROD, PAQR7, EHD1, ANKRD40, CYTOR, COMMD8, DMAC2, SIRPB2, OAF, KCMF1, PTPMT1, TUFT1, ATF3, EFEMP2, OSCAR, RUBCN,
EFCAB14, ERI1, SLIT2, DTYMK, PXMP2, CNOT7, LLPH, LETM2, SCARA3, KDM4A, LRRC8E, SAE1, ASAP2, COX14, BIRC5, ITGA3, CDC26, OSER1, PPIH, ATP5MC1, MICALL1, ARK2N, LYPD3, SNIP1, NDUFB5,
KCTD10, MORN2, ARHGEF28, RAP1GDS1, PUDP, ANKRD33B, ZACN, BCAP29, ATXN2, PRKD2, QSOX1, ABLIM3, RAD23B, TRIM47, FES, PRPF31, UBAP1, PSMD14, CAP1, TMEM53, AXDND1, OSTF1

Low expression (700):
PIAS4, SYP, ZBTB7A, FLJ37035, LSMEM1, MATN1-AS1, SNORD18C, LOC100505951, TOP1P1, SYCE2, DAPK2, SNORD14A, LOC100129033, DICER1-AS1, CROCC, IZUMO4, TBX6, DNAH2, GGA1, CYP2D6, ULK3, VEGFA, ANKS3, PRR14, NOX1,
MRPS25, CES2, GMEB1, LOC399900, C21orf91-OT1, CFD, NF1, SNORA56, FMO5, LINC00921, LOC100506804, ZDHHC11, SLC25A45, H2BC15, PAN2, EME2, MEX3B, ATP7A, SYNGAP1, GTSE1-DT, LRRIQ3, LOC100128653, ATP2B1-AS1, ALG13, NR2C2,
LOC100128288, NPIPB5, SLC35E2B, C16orf86, TLE3, UBAP1L, ANGPTL4, LOC100128077, CTAGE7P, MSH5, CROCCP2, MCTS2, IFNGR1, UBB, SNORD69, HCG18, LOC100507462, LOC100131564, BTBD9, KRI1, CC2D2B, TAF1, LOC256880, MSH5-SAPCD1, MATK,
ATE1, TPCN2, DUOX1, ICMT-DT, PKDREJ, LOC100130548, FRMD3, TSC2, MARCHF3, RAD51-AS1, FRS3, GPT, PRSS53, ERCC4, TSSK6, LOC100506596, PEX7, FAM219B, PAXBP1-AS1, SNHG32, MST1, GPR146, ALMS1P1, TRIM4, LOC100287497,
C8G, PPP1R3E, ZNF385C, HEMK2, PER1, GTPBP2, YJU2B, DDHD1, ZDHHC4, MIR3934, RIPOR3, TTC3, XIAP, C22orf46P, ENO3, KDM6B, THOC2, EZH1, CELSR3, AK7, STPG3, TAOK2, ZBTB48, PODNL1, TTC17,
WSB1, EML6, TMEM150A, WDR97, HCN3, LRRC56, TARS3, PEBP1, ATE1OSP, MIR4453, SCAMP1-AS1, ZNF646, FAM161B, LTBP4, SS18L1, GEM, KIDINS220, ADO, LOC284009, LOC100134822, SNORA84, SNORD42A, HSD17B6, CDHR5, SNORD60,
PRDM15, ABCA17P, KCNIP2, DNAH7, PLEKHG4, AGPAT1, SNORD87, SMG1P7, RSRP1, PPIP5K1, LOC100128908, TMEM209, EOLA1-DT, TMEM168, ZNF280D, MTG2, LYPLAL1, LOC100272217, USE1, BCOR, MST1P2, RNF125, POLR1HASP, CUL9, SCNN1D,
LAGE3, LRRC69, MC1R, FAM228B, FTCD, OVGP1, ZCWPW2, CEP44, SLC9A5, ZC3H12B, FAM186B, ZNF513, APBB3, TCEA3, RHBDD3, ZFYVE19, SMG1P5, TADA3, LOC728024, SNHG20, MATCAP1, SNHG28, MPC1, SESN3, MMUT,
KLB, LGALS4, CFAP70, TMEM254, INSRR, NSUN3, MIR3651, GNE, CARMIL3, UVSSA, GSTM4, SLC26A6, DNHD1, PGK1, BTAF1, LOC100133331, UTP14A, NSUN6, GPATCH2L, APOC1, BICRAL, TAFAZZIN, ZXDB, PLCB2, SPEN-AS1,
KLHL28, PKD1P1, DCAF16, CCDC78, KAT2A, ZAN, AKAP6, THOC6, SNORD101, MED1, ZNF318, MTRNR2L8, SNORD1C, ENTPD1, INTS6L, ZNF41, ZBTB32, CCT6A2P, PKD1, APOBEC2, NBPF1, LOC100507501, GUSBP11, PPM1L, LOC100653061,
PLIN5, ZNF76, ZNF653, KRABD2, CD99L2, LOC729603, APLF, TMEM164, TFCP2, FGD5, CCHCR1, KCTD13, FAM50A, MIR3153, MYADML2, ZNF75D, NPIPA5, ATXN2L, CRTC1, LOC100132287, LINC00471, SLC25A53, SLC2A13, ZNF436-AS1, AGAP6,
SCARNA13, C1S, ZNF397, NF2, IFNGR2, MIR4800, OGT, SPATA17, ACAD10, RGL4, TBC1D24, IL12RB2, LOC100129104, LOC100129215, SPPL2A, GAL3ST4, TMEM254-AS1, ATP13A1, TIMM8A, HDAC5, SLX1A-SULT1A3, PIWIL4, MFAP4, NPR1, LDB3,
RASSF1, LOC100506124, SSR4, ZC2HC1C, CRACR2B, TNPO2, LHB, MAN2C1, MPDU1, RASD1, ATF6B, GOLGA8A, ARHGAP4, TRIM36, ZNF276, MLLT6, TAMALIN, ZNF589, SRP14-DT, EIF4G3, SMPD5, NEIL1, VHL, FAM20A, COLQ,
PHF14, ZFYVE28, LINC01347, CROCCP3, B3GNT9, BORCS8, LOC646471, ZNF764, OPLAH, NFYA, CPE, LOC401127, SSPOP, FAM3A, LRRC27, PRR22, SHC4, LOC642236, FREY1, CRACD, MNT, FTCDNL1, BTG1, RTCA-AS1, KDM7A,
MIR637, GATM, GOLGA8B, LOC100132731, MASP2, MIR877, ANKRD12, SCAND2P, GAB3, RIMKLA, EFL1, COQ6, MEGF11, LOC441242, MTRNR2L2, LOC100130027, MIR2277, RNR2, CLK1, CLGN, LRP5L, GPHN, MLH3, MED12, PROCA1,
FBXW4P1, KAT6B, MTHFR, RALGAPA1, SLC35B3, CACNB2, GON7, CFP, SULT1A3, SEPTIN4, NDST2, TTLL9, FAM227B, ZNF335, ELMOD2, ADCK1, ACP5, FLJ21408, RIOX2, SYCP2, AURKAP1, NUDT3, C11orf71, MANEA, DENND4A,
NBPF12, DOCK11, MIB2, SLC7A6, MXD4, GRIPAP1, GOLGA6L5P, ZNF451, STPG3-AS1, TTBK2, SEMA3G, ZBTB33, SDR39U1, SCOC-AS1, KHDC4, CDC14A, TCAIM, MSS51, ZBTB21, COG7, RBM3, LOC100507577, LDHAL6A, JAKMIP3, TENT5C,
CFAP119, EDC4, ZNF407, MIR4720, BRD2, BCL6B, SPATA1, RPS6KA3, SNED1, VPS13A-AS1, RBM4B, GUSB, ABHD16A, NRN1L, PPP1R10, MAOA, GUSBP15, ZNF598, DCAF4L1, AUTS2, HSD11B1L, BMS1P4, SNORA5C, DPP8, TUBE1,
KLHL15, MATN1, PHAF1, PARP16, SEPTIN7P2, CIMAP1B, CSAD, NPL, LINC01061, SLX4, ZBTB3, KCNIP2-AS1, LOC100506486, IDH3G, SLC25A14, SNORA70, ZNF696, GABPB2, NACAD, ECH1, TLE6, GANC, MAGIX, HCG27, GTF2A1,
LINC00174, GPR35, DCUN1D3, OTUD3, CATSPER2, PPP1R3F, LOC100652972, ADNP2, EGR2, VBP1, ETV1, CRY2, ZBTB26, MTSS1, BRWD1, METTL25B, SNORA16A, SPPL2B, IKZF5, ZSWIM5, TRAPPC11, SNORD94, ATP2B1, CUTALP, LOC100129917,
SETD1A, AP1AR, C9orf163, LOC646719, PHF7, PHF12, PSMD5, TRIM52, DHFR2, R3HDM4, TSPYL2, BAG6, ERVK13-1, GOPC, CHD2, SSR1, AFG3L1P, NPRL3, R3HDM2, MIR4746, ITPR1, BRME1, HSF4, RTBDN, KDM8,
C20orf204, LINC00910, LOC100507217, NEK9, MPI, CBLB, ZNF852, RDH12, CLDND1, LOC283038, CYP2R1, SPG11, ATM, THAP7-AS1, MLLT3, TAF8, HERC1, GRK4, CLEC4A, SCARNA12, SUGT1P3, MAP2K2, PLA2G6, ATP6AP1L, HDAC6,
GPC2, RWDD4, MIR17HG, SEC23IP, SAPCD1, DDX3X, GPR108, BORCS7, CEND1, SMARCAD1, SOCS7, GPATCH8, NPIPB3, TRIM27, SYCE1L, SCART1, CMA1, RGS16, TAS2R68P, SLC7A5P2, CDON, TMEM161A, ARL13B, NOL3, SYVN1,
LOC284023, SMG1, GATD1, CEP83-DT, LOC730183, BRAF, TERF2IP, CDK12, EP300, LRRC73, LOC407835, ARL9, PDPK1, HERC2P9, ZNF770, LOC441124, SEMA6A, ZBTB1, LAT, MARF1, GLUD2, DNAL1, TRIM54, RXRB, TMEM143,
CLDN15, SERINC4, SLC25A41, GATD3, DRC9, ZNF517, AMY2B, RMND1, MAU2, NUDT4, TOB2, CHKB-CPT1B, SCARNA16, ATAD3B, SIX1, VASH1, TAF1A-AS1, ZNF714, PSMD6-AS2, MGC15705, UNC13B, GABPB1-AS1, PNRC1, RING1, CARF,
HPX, WDR13, ZNF689, SNORA63, PLA2G4C, PROX2, PQBP1, MZF1, PKLR, ALKBH7, STEEP1, EGFL8, TMEM145, RUNDC3B, MMGT1, INE1, TPP1, SIX5, ZNF23, CIAO2B, BCO2, RPA2, GDPGP1, TJAP1, TBC1D12,
CACNB4, THAP7, LAP3, GOSR1, NIM1K, HTR2B, CHST5, VPS26C, ATG10, NHLRC4, MICOS13, PGBD2, MED24, ZBTB24, LOC100288069, G6PC3, ZCCHC14, EYS, MYLK4, CCNB1IP1, LRRC24, UMAD1, ZSCAN32, FRY, DECR2,
F8, LOC100505620, MON1B, RPS28, LOC100287808, PLIN2, SNORD58A, CADPS2, AMIGO1, WDR73, LOC100335030, RNF113A, CNN1, RBL1, SPON2, TRPM7, ABHD18, FMR1-AS1, LRRC14, CDYL, NEURL2, UXT-AS1, CRTC3, LRCH3, GAREM1
